# Enteric neuron, Undefined

Organism: Mus musculus
Source: CellMarker 2.0
Tissue: Undefined
Condition: normal

Marker genes (3):
- Asic2 (acid-sensing ion channel 2): experiment (PMID 31072405)
- Myt1l (myelin transcription factor 1-like): experiment (PMID 31072405)
- Syt1 (synaptotagmin I): experiment (PMID 31072405)

Papers: CellTag Indexing: genetic barcode-based sample multiplexing for single-cell genomics. Genome biology 2019 (PMID 31072405)
